Organism: Mus musculus
Source: Alliance of Genome Resources curated wild-type expression
Aspect: anatomical structure

Genes expressed here (2):
- Col1a1 (collagen, type I, alpha 1): (TS24, immunohistochemistry) PMID:28937836; (TS24, RNA in situ) PMID:28937836
- Zfp185 (zinc finger protein 185): (TS26, RNA in situ) PMID:9268636

Further genes annotated to more specific terms (36):
- Hoxc11 (homeobox C11)
- Scx (scleraxis scleraxis bHLH transcription factor)
- Rspo2 (R-spondin 2)
- P4ha2 (procollagen-proline, 2-oxoglutarate 4-dioxygenase (proline 4-hydroxylase), alpha II polypeptide)
- Adamts10 (ADAM metallopeptidase with thrombospondin type 1 motif 10)
- Col11a2 (collagen, type XI, alpha 2)
- Fbn1 (fibrillin 1)
- Eln (elastin)
- P4ha1 (procollagen-proline, 2-oxoglutarate 4-dioxygenase (proline 4-hydroxylase), alpha 1 polypeptide)
- Col11a1 (collagen, type XI, alpha 1)
- Col3a1 (collagen, type III, alpha 1)
- Plin2 (perilipin 2)
- Fmod (fibromodulin)
- Lox (lysyl oxidase)
- Col6a1 (collagen, type VI, alpha 1)
- Tgfb2 (transforming growth factor, beta 2)
- Col5a1 (collagen, type V, alpha 1)
- Dcn (decorin)
- Hmcn1 (hemicentin 1)
- Bgn (biglycan)
- Col1a2 (collagen, type I, alpha 2)
- Tnmd (tenomodulin)
- Tnc (tenascin C)
- Lama4 (laminin, alpha 4)
- Ly6e (lymphocyte antigen 6 family member E)
- Mkx (mohawk homeobox)
- Sfrp2 (secreted frizzled-related protein 2)
- Hoxa11 (homeobox A11)
- Hoxd11 (homeobox D11)
- Dpt (dermatopontin)
- Ly6a (lymphocyte antigen 6 family member A)
- Col2a1 (collagen, type II, alpha 1)
- Htra1 (HtrA serine peptidase 1)
- Notch1 (notch 1)
- Col5a2 (collagen, type V, alpha 2)
- P4ha3 (procollagen-proline, 2-oxoglutarate 4-dioxygenase (proline 4-hydroxylase), alpha polypeptide III)

Structure: limb tendon
Identifier: EMAPA:38054
Parent terms: is a tendon; part of limb
Child terms with annotated genes: forelimb tendon (4); hindlimb tendon (35)
